Set: BICR 31
Species: Homo sapiens
Database: Harmonizome dataset Klijn et al., Nat. Biotechnol., 2015 Cell Line Gene Expression Profiles
Description: cell line derived from upper_aerodigestive_tract (Cancer Cell Line Encyclopedia)
Set type: cell line
Association: gene-cell line associations by differential expression of gene across cell lines
Measurement: gene expression by RNA-seq

High expression (491):
MTMR14, JAGN1, EMC3, OGG1, TATDN2, FANCD2, THUMPD3, TADA3, EMC3-AS1, BRK1, BRPF1, SEC13, SETD5, ARPC4-TTLL3, THUMPD3-AS1, FANCD2OS, ARPC4, CIDECP1, GHRLOS, VHL, LOC401052, RPUSD3, SUN1, GNA12, IRAK2,
KRT10-AS1, EIF3B, KDELR2, RAC1, AP5Z1, RNF216, INTS1, AIMP2, ZFPL1, EPN1, KRT10, INTS15, IL17RC, DAGLB, ZNF12, LINC00852, CHLSN, TRIM28, ECE1, VAMP3, TNRC18, CENPBD2P, CNOT3, FIZ1, CHMP2A,
ZNF446, FSCN1, USP42, PACS1, HSPBP1, GHRL, ZNF787, MICALL2, PRKAR1B, ZNF865, CAPNS1, PCNX3, FOXK1, ATG12, ZNF587, ZNF324, AP3S1, GET4, PPP1R12C, FCF1, SMARCE1, RAD23A, FBXL18, MFN2, RBM42,
PSMG3, NACC1, PRRT3, LOC100128653, DPP3, PRPF31, PLEKHG3, DNAAF5, LOC100507033, CCNK, BRMS1, WIPI2, MAFK, EIF2AK1, SNX8, FAM220A, PROSER3, ZNF584, SLC22A1, LRRC17, MRM2, RAD18, RELA, ZDHHC4, NUDT1,
DRAP1, TTYH3, TNRC6A, KMT2B, SDC4, USP40, MYH9, COL5A3, C1RL-AS1, C1GALT1, MAN2B2, MTOR, IMPACT, CAMK1, ZNF304, SRCAP, TTLL3, RNF207, POMT2, ADAMTS6, AGTRAP, PMS2, ADAT1, CDC6, STX4,
PCDHB14, NUBPL, TRIP11, PEPD, DTD2, KDM2A, USP6, IL4R, EHBP1L1, CYB561A3, CFL1, PSMD3, MIOS, IFI27L2, ZBTB45, CLDND1, B3GNT9, LINC00910, GLG1, ZNF134, SERINC3, XPO6, KLHL36, PSMD2, SMG1,
CD2BP2, TBCB, WIPF2, UBE2M, ZNRD2, AGPAT4, FADD, TMEM138, EIF2B2, GALNS, ZNF628, RPA3, PRECSIT, LINC01134, PCYT1A, COL1A1, LAMC2, FBRS, YIF1A, OLFML2A, RNF216P1, LENG8, MPHOSPH8, WDR62, DUOX1,
BRAT1, ZNF646, PPFIA1, SART1, RBAK-RBAKDN, USP31, PSMC1, PPP4R4, CABYR, CDC42EP2, CLSTN1, P3H4, SLC12A4, TOP2A, MN1, ZNF776, GAS6, GPR153, SAMD15, PER3, SS18, EFHD2, RABEP2, LTO1, BTBD7,
TMEM184B, NID2, PPP4R1L, TBC1D2B, MBOAT7, LOC646214, ADAMTS7, EFHC1, KATNIP, SULF2, LOC100131691, ARHGAP17, C11orf68, RHBDF2, RNF40, CCDC85C, ZNF324B, LCAT, ABHD16B, PPP4C, SERPINH1, DCAF5, FRMD6, TBC1D10B, ABCD4,
TMED7-TICAM2, ZNF668, PDGFA, FER, DPP9, PLEKHN1, ZNF431, ZDHHC24, TYMP, RUSF1, ATXN1L, IQCE, LRFN4, RAET1G, IL6ST, ATP6V1D, PSEN1, MAD1L1, GLT8D2, MGAT2, MTHFSD, ZBTB17, DPF2, ATG14, GTF3C1,
PLEC, KPNA4, ZXDB, EIF6, SMCHD1, ARMC5, PIEZO1, ANO1, SLC5A2, TTPAL, ATG2A, ZNF302, TTBK2, FAT2, CNOT12, CLUL1, ZFAND2A, IGFBP4, LUZP1, COL16A1, RBAK, TFG, PPP6R1, LENG1, MAP3K6,
LSG1, CREBBP, PIGT, DPP9-AS1, LOC100293044, PSENEN, DISP2, OXTR, DRC9, LOX, COG4, DNAJC16, C1QTNF6, SPNS1, CHIC2, SLC15A2, SETD1A, LAMA3, AGAP11, C1orf159, ARL2BP, PCNX1, ATG2B, S100A2, PLCH2,
WNT9A, TSEN34, JUNB, BANF1, SEC16B, ARHGAP5, TMEM106A, PPP2R5E, KLC2, ZSCAN22, DHX38, GNA15, SIPA1, PPP2R5B, RELT, EXOC1, TMEM44, ERVK3-1, JKAMP, SNX15, CRELD1, SLC9A1, LMAN2L, ZNF232, SF3B2,
RCE1, AHSA1, LRRC47, COX7A1, NDC80, SOX15, NFATC2IP, COL27A1, CPLANE2, MAP4K5, SLC31A2, TELO2, TMED7, SFN, PLEKHG5, AMZ1, CTTN, LZIC, MVP, DPYSL3, CYTH3, PLEKHM2, VIPAS39, ACTRT3, LOC100289580,
COL7A1, RER1, RAB30-DT, LTBP2, PHAF1, RIPOR1, CLPB, SRGAP3, JUP, ZNF551, MB21D2, INTS11, P4HA2, EIF4G1, MAN2A1, PCDHGA3, EXOSC6, SPEN, TBC1D23, RIPOR3, TRMT1, GADD45GIP1, MICALL1, STOML1, MAP3K11,
COL5A1, EIF1AD, RAB1B, SPOCK1, CIDEC, JOSD1, POLR2I, COQ6, SDF4, ZNF319, MORN1, VPS9D1, ZNF213, ZFYVE26, CDIPT, TMEM45A, ACTN1, NEK9, SEL1L, STX1B, ADGRA3, CPTP, EIF5A2, CHRNB1, SCN1B,
MAST4, FBLIM1, TAF1B, TTC8, FRMD6-AS1, SEC31A, CHPF, CRAMP1, LAMB3, FBN1, SLC12A6, NIN, PTPN21, DLG1-AS1, IGF2R, CDH3, PDE2A, MIR22HG, RNF121, DPY19L4, PAPLN, IFT80, KAT5, ALKBH6, NDST1,
COL12A1, AFAP1, VPS4A, ZNF497, EHD1, AGRN, YES1, CLDN1, PCDHGB1, MYADM, CAPN1, BLCAP, PITRM1, SNW1, PAK6, HAS3, SPEN-AS1, THSD4, ADAM8, MYO1B, RGMB, TMEM184A, PHLDB2, WTIP, PLAGL1,
GSDMA, KCNJ5-AS1, LPP, MZF1, ALOX12, ZNF586, GPR68, HIKESHI, IL17RE, MAP7D1, RGMB-AS1, CYB5R3, ZNF213-AS1, FBXW9, CCDC102A, AK8, LEMD2, IER2, FIBP, COPZ2, FHL3, KAZN, ARHGAP42, PCDHB10, GSTZ1,
RPL28, LOC730183, GPATCH2L, STARD3, LPP-AS2, ZNF8, ZNF264, SENP5, DCAF4, ZNF146, PLXNA1, PCDHGC5, SH3BGRL3, RAG1, PEF1, NIPAL2

Low expression (1060):
NSL1 DDX1 ARL16 GK NKIRAS1 ZNF567 DCPS BKGD RPS27 PSPN ZNF461 ZNF506 HINFP GMCL1 MIR3654 UPRT TRAPPC4 DCP1A SATL1 ZNF329 ZNF254 EIF1B ZNF383 ETNK1 LINC00663
MTLN NPRL2 ENTPD1 ID2 ZNF585A KIAA1143 ATP7B SS18L2 SELENOK MTMR4 PIP4P1 H3P6 MIR3656 CISD2 LOC100134091 GUSBP2 POFUT3 RAB3A ETFRF1 ZNF519 FRG1BP ETFBKMT NDUFC1 RNF5 METTL2B
CPSF4L CMC1 ABHD18 DHRS4L1 NCKIPSD KIAA1328 LOC649330 HSP90B3P SPIN4 FANCF PLA2G12A TRIM68 PPIA RPPH1 ZNF180 COQ8A ANAPC10 RABGGTB RPL15 NKAPD1 TCAIM MTERF4 APEX1 TEX19 SETMAR
ZNF527 RPS3A C2CD5 RPS25 PRH1 APOOL FAM149B1 MED17 CWC15 KBTBD3 MMAA SCARNA2 TLCD4-RWDD3 GTF2B YIPF4 RNF122 CTH CBR4 LINC00662 JPH4 OXNAD1 ABHD14A CCDC107 TRMT10A SH2B2
RNF214 RPRD1A RPL5 EAF1 RPL41 ENOPH1 HELQ TMEM97 SPDYE3 PHC1 CHCHD4 SLC37A4 CCNB1IP1 ACAD8 ADCY4 RPSA ACADSB ZSCAN21 CCDC174 LAMTOR5 AZI2 METTL6 RPL9 DLAT SLC68A1
AGTPBP1 RNMT DDX20 PRH1-PRR4 ZC3H12B REC8 RSPO1 HNRNPCL1 HSD17B7 GPD1L ZNF875 ZNF726 KHDRBS3 DRAM2 ZNF280C METTL3 MFSD8 HMGN5 EIF3IP1 SLC9B1 SRSF11 CBX8 ARHGAP44 ERP29 ZNF230
GDAP2 RNF144A MYPOP LOC390806 EIF4E PGBD2 EXOSC7 RALGAPA2 SRP54-AS1 MIR4680 RWDD3 IGIP BSN ATP5MG DDX6 OVGP1 DHDH RHEBL1 MIR600 TAS2R5 TMEM183A PUS3 TIMM8B CA14 CC2D2B
PPM1D LOC100652768 CDKN1B SNHG16 MRPS17 CRAT ZNF253 ARHGEF9 NGLY1 ADAM22 UBE2E1 RSBN1 ZNF713 LOH12CR2 CEPT1 ACAT1 ZNF485 DBT MANF METTL2A RBMXL1 SCARNA9 ABRAXAS1 TMEM81 GBA2
SGK2 SLC71A1 TMLHE MRPS35 LOC643387 TEKT4P2 THYN1 KLHL42 SIRAL1 ZNF235 RAB2B FAM162A SEC22C CREBL2 PIH1D2 PTS FDFT1 HSD11B1L UBE2D4 KCTD6 MDP1 OXSM FRMD3 KLRA1P HIGD1A
HNRNPA3P1 ATP8A1 LTAP1 BCAS2 ACTR3B EXOSC9 GNRHR2 CCDC51 OXA1L TTI2 PIH1D1 SIKE1 DENND10 ZNF605 ACADM ATP5PB ZRANB2-AS1 BPNT1 DRC12 AMHR2 TATDN3 YAE1 BBS7 AMER1 DPY19L1P1
ZNG1A RPL34 MORC2-AS1 ETFDH ACVR2B LINC02210 RNF113A RPAP2 ZNF350 ZNF225 MAP3K15 ZNF197 METTL14 LOC100130856 LOC100129361 PCGF1 CEP57 TAMM41 SDHD SDR39U1 LOC100130331 SEPTIN7P2 CITED1 LIPT1 C1orf52
LARP1B MANEAL SEC11C PMS2P5 ENTPD1-AS1 INTS13 DALRD3 IP6K2 LIN7B NRL RPL10 ZNF554 RPUSD4 WBP11 AP4S1 ZNF169 UBE4A PSMA5 PP2D1 LOC648771 SIRT4 ACVR2B-AS1 TINF2 ZCCHC7 ELP6
RAB40B ZNF644 RFX3 COX11 ALAS1 CHD1L EEF1B2 PPFIBP2 ALG9 RPS18 ARMC7 PRR19 SNORA6 DHRS4L2 PRO0611 ANKRD37 UQCRHL MT-TD KYAT3 TYW3 LRRC40 DNAJC9-AS1 SNX27 XYLB SMYD3
ALDH9A1 CASP6 RPS4X IMMP2L NGDN CMAS ROCK1P1 TIMCC IPO5P1 PABPN1 CRYZ WDR3 SNAP29 SASS6 CEP68 NR1I3 FOXO4 ARIH2OS FDX1 COX20 ZNHIT3 UQCC6 ANKRD39 CFAP68 NACA4P
CASD1 TTC5 ABHD14A-ACY1 ZNF613 ALKBH4 SLC25A38 RPL17-C18orf32 THOC7 FDXR UBE3D LINC01278 KANK3 FNDC8 MIR1226 KLRG1 H2AZ1 UBA3 SIGLEC10 USP50 DCAF1 SLC25A26 COG2 WARS2 NUCLEOLIN ZMYM3
C1orf162 STX17-AS1 LOC285074 NAF1 RPL13A RPL32 PLEKHA8 AMN1 IL17RB PRMT9 ALAD DCAF11 CNOT10 ZNF300 CHD8 MXI1 DAD1 ZNF852 DNTTIP2 LOC100129924 LOC728323 SMARCA5 PRUNE1 UCN ZBTB14
SNORA66 SNORA32 TMA7 MGC16142 RP9 LOC645513 SLC16A4 CBX3 LOC644762 SUMO2 NPAT RNPC3 AFG2A RPL14 SNORA68 KRAS SNORD32A FPGT RUSC1-AS1 ZNF14 C18ORF21 PARP2 HESX1 WDR77 AP1AR
ANKRD13C NODAL ASB14 TRIM33 MSH4 UBP1 GCSHP3 LOC400590 LOC100287042 BCL2L2-PABPN1 PKLR H2BC17 DNAI7 PDHB RANBP17 SNHG29 HNF1A RPL23 PTBP2 ZNF589 DDX11-AS1 DNALI1 RPS8 CRBN ATXN7L2
NLGN3 FGFR1OP2 NUDT2 TBP FAM117A MACROD2 CDK5 DHX30 NARF LRRIQ3 RPL38 ELF2 FBXO10 SEPTIN6 RNF123 RMRP ZNF2 TYW1B SSR4 UBE2D3 MTND2P28 FBXO33 LOC100289097 PAFAH1B3 ANP32AP1
SNHG15 ARHGEF39 INTS12 GSR GNL3 CGGBP1 MT-TN PECR C2CD2L APTX CAPN10 LRRC37BP1 SCAI TMEM170B ARIH2 IPO8 PPP4R2 MIR1244-1 LSM3 HDHD2 RN7SL1 RPL37A TSNAX CDPF1 SUMO1P3
FDXACB1 AFMID EMC9 NACA2 FPGT-TNNI3K ADAM1A RNU7-1 STXBP3 ZNF396 SMAD4 AMPD1 LRRC39 STS CCDC25 NICN1 SBSPON GRB2 RAF1 LEPROTL1 MRPS18C RAB33B TUSC2 STKLD1 MIMS1 COPS9
METAP1 MIR4700 SRPRA STRN3 ASAH1 ATF4 GAR1 DNM1L QPCTL CSDE1 ATP8B5P SINHCAF RPL27A NKAPP1 DPH5 ZNF691 LAMTOR3 NDUFB6 SNHG6 NEK4 RSAD1 MRPS25 VESTAR TLE6 DDX10
DDX55 RPS11 ZNF610 MAK16 PEX1 HILPDA ZNF202 NME3 ST7L VPS26B FLVCR1 ABHD1 FSCN2 H1-4 TM7SF3 SNORA7A RNF138 TRNT1 RAB6B RPS6 PAXIP1-AS2 SLC30A9 SNORA8 MYLK3 BUD13
DBI RPS19 CCNB3 MRS2 HDAC8 ZNF222 STRAP AHCYL2 PANK1 LOC100379224 GNPDA2 DNAJC28 NARS1 E2F6 C17orf58 COA1 PDCD2 KLHL15 RPS7 TMEM183BP SLC25A4 TADA1 MTF2 ATP6V0E2 CBLN3
RPL13AP5 AKAP17A DHRS13 FYRD1 MARCHF9 TMEM70 SLC4A5 GAS5-AS1 NDUFV2 DNM2 PI4KAP1 H2AC12 FAM76B ACTR8 CD320 HCN3 SGO1 GLMN MSMO1 HOMEZ COA6 ACY1 MTNAP1 RPS16 SPAG17
SLC25A19 LOC283788 CDC37L1 PRR4 RBM6 CEP76 RABGGTA AASDHPPT CPPED1 CPEB3 SELENOF ZRANB2 MCMDC2 SEC24B SNORA18 MIR630 ALG14 HS2ST1 TSNARE1 XPO7 ATP6V1B2 NIPSNAP2 KIRREL3 HNRNPU CUTC
AMIGO3 ENTREP3 LOC100507395 EXOC6 PDE12 STOML2 USP4 PRPF38B KASH5 RPL17 SCARNA10 GMPR2 PINX1 RPL23A RPL19P12 PPP2R3B NEDD8-MDP1 CCDC91 MYO1G HMGB2 WASHC2A MRPL52 TTC3P1 STK38L INTS9
HNRNPA1P10 PPP1R27 RPF1 PET117 SUZ12P1 TSEN2 ATG7 TRIM21 TMEM218 GATC TRAPPC2 DUSP28 CRYBB2P1 BCL2L15 CEP295 MTMR2 FBXW7 SCD MT-TY ZNF708 HAX1 C10orf88 MDH1 ZNF880 RPL29
CHRNB2 NOX1 SLC25A23 ZNF326 TDRKH CSKMT SH3BGRL MGC16275 ZBTB44 FAM234B SLC19A2 FBXO25 RTN3 TLDC2 KCTD2 SWSAP1 SNURF SLC25A40 SNORD73A DEDD CDON CDC25A AMY2B AIRIM GET1
OSGEP GALT ZNF226 KPNA5 FBXO16 MKRN2 MIR4461 MAD2L1 TAF1D SNORD19 CYP2R1 USP30 SNORD15A TAS2R20 RNF31 UBE2R2 SACM1L CUL5 ASRGL1 H4C3 ADIPOR1 AEBP2 RFC5 PRDM10 SNORA3B
TUBD1 IP6K1 ANGEL2 RAP1A ZNF271P SUOX RTCA ATP5F1A SNORD58C EEIG2 SNRPN CCDC12 ATXN7 WDR82 SLC25A41 C3orf38 BTRC MRPL32 PTOV1-AS1 RPGRIP1 AMZ2P1 HNRNPC EI24 ZNF774 THUMPD2
RBM8A SEMA4G SCAP ONECUT2 KHK DCXR TLK2 ZNF821 SNORA9 EXOSC5 ZNF615 TYW1 LOC100506248 MT-TC SNORA3A TSPOAP1-AS1 RN7SL2 CHCHD2 FOXRED1 ABCB10 FBXO9 PRMT6 THEM6 PSMD6 GUF1
ZNF573 GDPGP1 MRPL12 LOC341056 SAMTOR SNORD59B SC5D HYAL3 TSLIG3C OSGEPL1 ZNF786 RNF187 SFXN2 QARS RPL31 PAXBP1-AS1 WDR6 UBL4A KAT14 TRA2A MMACHC MT-TF SNORD55 SNORD42B MIR3620
RPL23AP53 R3HCC1 COXFA4 SMARCC1 SHMT1 RPLP0 FAM86DP TRMT2A TMTC4 CARMIL3 CAAP1 MRE11 THTPA NUDT6 LARS2 FCER1G OTX1 NEDD8 ZNF24 MRPL16 CD79A SPAG5-AS1 DENND10P1 SCOC NOAZFP
LINC00987 EBLN2 RPL23P8 CCT6A2P FMC1 FRAT2 XPC FARS2 LAMB2P1 ZNF620 AHCYL1 ANKS1B TOPORS MIR639 CASP3 RUMY2 HERC2P9 WWOX ACACB TBCE POC1B ZCCHC2 ZNF224 TAS2R14 C1D
GRIN3A CYFIP2 CHEK1 HAUS6 SUPT16H LSM6 NANP RARB DKFZP586I1420 PDCD4 MRPL19 POLR2J4 ZFAND4 EPB41L4A-AS1 SPCS1 TOX4 GDPD1 ALG10 FBXO8 MIR4723 CYB5A SNORD69 SERGEF ZKSCAN4 PAFAH1B2
SUPV3L1 EFCAB10 FDPS FAM185A CCDC125 LOC100129148 PIM2 NUDT7 SLC25A51 CRACD ZNG1B PSMB5 TTC38 PIGF RASL11A LOC100506548 VGLL4 SUPT4H1 FRG1 RNF38 WASHC1 PEBP1 ZNF669 KPTN TKT
MYL6B ANKRD49 APPL1 RNF41 NONO RNFT2 CNNM2 PTCD3 GRPEL2 TFB2M PLIN2 ZPR1 LSMEM1 VPS26C SNORA1 CCDC171 ZNF341 HMBS ZNF284 SSX2IP MYADML2 ZBTB3 ABCD3 LOC256880 PRDX3
MTMR7 CBX2 RPL19 ZMYND10 SNRPG SNORA5C UBE2Q1 HACL1 UBAP2L INTS10 MIGA1 SNORD25 SNORD58B NKAP VWA5B2 RPP25L SARS1 RSPH4A RPL7 TOP2B KLHL23 AGL DAP3 ZFAT-AS1 PI4KAP2
FLJ13224 PHOSPHO2-KLHL23 UNC13A NFRKB LRP6 SPHAR HADH CCER2 RASGRP4 TIFA DRC1 PHF10 PLCH1 DHFR DYM TRMU SNRPD2 INSIG1 MND1 MON1A NT5C3A PAPOLG LINC00641 PSME2 FECH
SNORD36B ATP5MC3 DEPTOR CCNG1 GATB SNRNP35 EIF4B SNORA21 LINC00957 ZNF138 ANGPT2 CAMKMT PDK3 SNORD1A USP33 RBMX2 PPA2 ATRIP RAB5A ANP32A PGK1 FTH1P3 DPAGT1 LOC100507217 LOC338667
RPS26 GPAT2 COX7A2L ARID3C PMCH TMEM243 TRIM4 RN7SK HAGH BCDIN3D USF1 CLEC2D PRADC1 UBXN2B LOC100093631 MDM4 CRHR1 ABCB7 ZNF654 PCK2 MRPL34 OMA1 C14orf119 QRICH1 MSMP
C12orf60 SUMO1 ZNF227 CIAO1 SMAD6 TRIAP1 SPDYA AP4B1-AS1 PPIL3 ZFAT
